Relations of Homo sapiens TMIGD3 in curated interaction databases, through Pathway Commons

TMIGD3 interacts with ATP12A (IntAct/BioGRID) [PMID 26186194, 28514442]; ATP1A3 (BioGRID) [PMID 26186194]; CAND2 (IntAct/BioGRID) [PMID 26186194, 28514442]; INTS3 (BioGRID) [PMID 26186194]; IPO11 (IntAct/BioGRID) [PMID 26186194, 28514442]; IPO9 (IntAct/BioGRID) [PMID 26186194, 28514442]; SAAL1 (BioGRID) [PMID 26186194]; TBC1D9B (IntAct/BioGRID) [PMID 26186194, 28514442]; TMEM11 (IntAct/BioGRID) [PMID 26186194, 28514442]; TNPO2 (BioGRID) [PMID 26186194]; TSPO (BioGRID) [PMID 33961781]; YWHAQ (BioGRID) [PMID 15324660]; YWHAZ (BioGRID) [PMID 15324660].